Set: PMC8375304-Table 5.XLSX-Reactome up-regulated-Unnamed 9
Species: Homo sapiens
Database: Enrichr library Rummagene signatures
Study: PMC8375304
Set type: gene sets mined from supplementary tables of open-access papers
Resource: https://rummagene.com/

Labelled up (17):
HSPB1 TUBB HSP90AA1 YWHAQ YWHAG TUBB4B CCT8 DYNLL1 H2AC4 HSP90AA4P CCT7 YWHAZ PTGES3 RPS6 H2AC8 RPL3 RPL31
